Organism: Schizosaccharomyces pombe
Source: PomBase single-locus phenotype annotations

Genes whose perturbation gives this phenotype (8):
- atg13 (autophagy-associated protein kinase regulatory subunit Atg13): atg13delta (deletion, microscopy) PMID:16303567
- atg5 (autophagy-associated protein Atg5): atg5delta (deletion, microscopy) PMID:16303567
- mug123 (protein mug123): mug123delta (deletion, microscopy) PMID:16303567
- mug27 (protein kinase Mug27/Slk1): mug27delta (deletion, microscopy) PMID:18562696
- mus81 (Holliday junction resolvase subunit Mus81): mus81delta (deletion, microscopy) PMID:20040574
- spo5 (meiotic RNA-binding protein 1): spo5delta (deletion, microscopy) PMID:16303567
- spo7 (ArfGEF Spo7): spo7delta (deletion, microscopy) PMID:16303567
- ypt7 (GTPase Ypt7): ypt7delta (deletion, microscopy) PMID:16357443

Phenotype: abnormal sporulation resulting in formation of ascus containing anucleate spores
A sporulation phenotype that results in the formation of an ascus that contains spore-like bodies that do not contain nuclei.
Identifier: FYPO:0003139
Synonyms: abnormal ascospore formation resulting in formation ascus containing anucleate spores
Parent terms: is a abnormal sporulation
